Regulator (lncRNA or gene): C2orf92 (chromosome 2 open reading frame 92)
Species: Homo sapiens
Database: LncTarD

Negatively regulated targets (1):
- MIR1972-1 (microRNA 1972-1): Ovarian cancer, sponge, chemosensitivity(+); PMID 31865363
